Gene set: 7a,12b-dihydroxy-5b-Cholan-24-oic acid
Species: Homo sapiens
Database: Harmonizome dataset HMDB Metabolites of Enzymes
Link: http://www.hmdb.ca/metabolites/HMDB02488
Set type: metabolite
Association: protein-metabolite associations by manual literature curation
Measurement: association by literature curation

Genes (9):
SLCO1A2 ABCB11 SLCO1B3 SLCO1B1 SLCO4A1 ABCC3 FABP6 SLC10A2 SLC10A1
